Cervical Migraine Syndrome
Homo sapiens, DisGeNET, all sources

UMLS: C0007852
Class: Disease or Syndrome

Score 0.3 or more (9):
CALCA, ESR1, HTR2A, LRP1, TGFBR2, FHL5, PRDM16, TRPM8, SUGCT
